# genitalia morphogenesis

Organism: Homo sapiens
Source: miEAA, miRPathDB GO Biological process mature

microRNAs (1):
hsa-miR-34a-5p
